# mitochondrial complex IV deficiency nuclear type 20

Organism: Drosophila melanogaster
Source: Alliance of Genome Resources disease annotations
Evidence codes: IEA electronic annotation

A COX deficiency, benign infantile mitochondrial myopathy that has material basis in homozygous mutation in the COX5A gene on chromosome 15q24.2.

Associated genes (1):
- COX5A (Cytochrome c oxidase subunit 5A): implicated via orthology, IEA based on COX5A (Hsa)

Identifier: DOID:0070505
Synonyms: COX5A-RELATED CONDITION; MC4DN20
Parent terms: is a autosomal recessive disease; is a COX deficiency, benign infantile mitochondrial myopathy
